# posteroventral part of alar p3

Organism: Mus musculus
Source: Enrichr library Allen Brain Atlas
Set type: genes expressed above or below the brain average in a brain structure
Resource: http://www.brain-map.org/

Up-regulated or higher (301):
Abca9, Abhd12b, Abhd16b, Adamts15, Adamts19, Adarb1, Adarb2, Adcy10, Adgrf5, Adra2a, AIM1, Ak4, Amn, Amotl1, Ankmy1, Ap1s3, Aqp1, Arhgap24, Arhgap6, Arhgef26, Atad5, Atm, Bach2, Bmper, Borcs5,
Bri3bp, C1ORF56, C3ORF18, C6ORF15, Cacnb2, Camk1d, Ccbe1, Ccdc136, Ccdc60, Ccdc78, Ccdc7a, Ccdc82, Cdc42ep2, Cdh23, Cdh24, Cecr2, Cetn1, Cib2, Ckap4, Cldnd2, Clec4g, Clu, Cnksr3, Col22a1, Cpa3,
Cpne4, Crls1, Csrp1, Ctps1, Ctrc, Ctxn2, CXORF65, Cyb5r4, Ddah1, Cit, Dpt, Dsg4, Dytn, Eef1g, Efcab9, Ehf, Eml3, Entpd1, Entrep1, Ero1b, Extl3, Ezr, F2r, Fah, Fam20b,
Far2, Fem1c, Fhdc1, Fign, Fpr2, Frmd8, Frmpd2, Fryl, Gabrd, Gad2, Galnt6, Gbe1, Rgs16, Gjb3, Gjc1, Glrx2, Gpr12, Gpx1, Gpx3, Gss, Gzma, Has2, Hcrt, Hsf5, Hydin,
Iah1, Igf2, Igfals, Il27ra, Il7r, Il9r, Inpp4b, Iqck, Irag1, Irf2, Irf6, Iscu, Isl1, Itga1, Jag1, Kcnj13, Kcns3, Khdc4, Krt16, Krt27, Krt31, Krt8, Lamp2, Lancl3, Lcn8,
Lef1, Lefty2, LHFP, Lrrc36, Lrrc38, Lrrtm1, Lrtm2, Lss, Ly96, Mageb18, Mcat, Mindy3, Mrpl1, Mynn, Myom1, Nags, Nek1, Nkain2, Nox4, Npy2r, Nrp1, Nsmce3, Nup155, Nup35, Nup37,
Odad4, Ogfrl1, Olig1, Omd, Opn3, Or1j1, Or6a2, OR7A17, OR7C2, Osmr, Osr2, Otp, Oxnad1, P2rx1, Palld, Pax6, Pcdh9, Pcdha1, Pcdhb3, Pde7b, Pgm5, Pheta2, Pitx2, Pkp2, Pla2r1,
Plagl1, Plb1, Plch1, Plekha7, Plekhg1, Pmch, Pnliprp2, Pnoc, Polr2g, Pou4f3, Ppard, Ppm1m, Ppp4r4, Prkcd, Pstpip2, Ptpn3, Ptpn4, Ptpn7, Pyy, Qrfpr, Rab24, Rab31, Rab37, Rab38, Rab3c,
Rabgap1l, Ramp3, Rasgrp4, Rasl11a, Raver2, Rerg, Rfx4, Rgr, Rgs8, Rgs9bp, Rilp, Rnase9, Rnf182, Rora, Rorb, Rps8, Rrad, Rrp9, Rrs1, Samd5, Sap30bp, Scin, Sebox, Sema6a, Serpinb2,
Sh3bp5, Sh3d19, Shd, Shisal1, Slc16a8, Slc22a15, Slc23a1, Slc45a1, Slc6a3, Slitrk6, Socs6, Spag16, Spata4, Sptlc2, Spz1, Sra1, St3gal4, Stard9, Surf6, Syt9, Tab2, Tac2, Tafa4, Tagap, TAS2R4,
Tcf7l2, Tcn2, Tecta, Teddm1a, Telo2, Terb1, Tex12, Tfap2e, Th, Themis, Thsd4, Tiprl, Tln2, Tlr9, Tm7sf3, Tmbim6, TMEM110-MUSTN1, Tmprss3, Tnfaip8l3, Tnnt1, Tpd52l1, Tprg1, Trim42, Trim65, Trit1,
Trp73, Tspan2, Ttll8, Ucn3, Unc5c, Usp26, Vangl1, Vash2, Vav1, Vav3, Vcl, Vegfc, Vmo1, Vsig8, Wdr38, Wdr5, Wdr86, Wfdc5, Wrn, Xylt2, Ybey, Ydjc, Zfat, Zfhx3, ZNF616,
Zswim1

Down-regulated or lower (300):
Slco1c1, Cpt1a, Cic, Hunk, Asb5, Ccdc83, Stxbp2, Ankfn1, Pskh1, Kbtbd12, Gba1, Tle2, CXORF66, Ptrh2, Col18a1, Glt1d1, Sh2d1b1, Bsdc1, Psapl1, Mrgprg, Mlf1, LGALS9B, Ctf1, Fbxo24, Greb1l,
Fundc1, Tpbg, Nmb, Lypd4, Rag2, Rubcnl, Cd180, Ebf2, Hoxc6, Hoxb13, Rpgrip1l, Slc10a7, Sftpc, Yars2, Thap1, Chsy3, Grk4, Leo1, Tbc1d23, Rcor2, Cd274, Ccl11, Sox5, Myc, TAS2R7,
Myo1a, Nipa2, Bcl2a1a, Marchf4, Ttc29, Or1d2, Pitpnm3, Pak4, CXORF23, Sh3pxd2a, Gucy2d, Grm2, S100a6, Bpi, Foxf2, Apobr, Saxo1, Socs3, Abhd2, Slc6a14, Aldh1l2, Rnaseh1, Meox1, Lrrc14b, Pak6,
Dao, Tnfrsf13c, Itga9, Lat2, Suox, Fxyd5, Kcng1, Ggcx, Patl1, Lrrc43, Susd3, Specc1l, Fut4, Ppef1, Neurod4, Cdk5, Pcdhb5, Susd2, Med1, Junb, Akr1d1, Mbd4, Lims1, Sfrp1, Gcnt2,
Acoxl, Cdkl4, Clec1a, Mfsd8, Lgr5, Hand1, Slc7a13, ZNF566, Gcsh, Mapk12, Cd300lg, B3gnt7, Clec11a, Tyw3, Scn9a, Gpx2, Cfap65, Krt75, Tlr8, Gtf2h1, Fgf23, Panx3, Pygm, Slc5a7, Folr2,
Nudcd2, Ptpru, Dnd1, Dnaaf5, Elf3, Igsf9, Rfx1, Nuf2, Metap1, Sowahb, Nr2f6, Drc2, Shh, Cimip2b, ATP5J2-PTCD1, Spaca3, Cxcr2, Cimap1c, Tbx3, Cideb, Prlhr, Il17rc, Pjvk, Lama3, Prokr2,
C1ORF52, Etv4, Aass, Rpa2, Hoxa4, Myb, Tlr5, Tmed1, Ptpn18, Tbl1x, Prkca, Cpne3, Rpap1, Cyp7a1, Rnf144a, P2rx2, Krt32, Nubp2, Cpa5, Gpc2, Abcc9, Gata3, Mrpl24, Tacr2, Vil1,
Zfp82, Tspan32, Myorg, Pcdhb14, Rxfp2, Cd72, Cdkn1a, Hebp2, KIAA1462, Ddit4l, Pcbd2, Slc24a4, Dnase1l1, Polq, Mrps6, Bcl10, Trim28, Emilin2, Gstm2, Upk1b, St6galnac4, Tor2a, Zfp64, Fastkd5, Irgc,
Kdm5c, Gimap4, Cyp24a1, Snrpd3, Spmap2, Fhit, Srbd1, Msgn1, Cd80, Birc5, Fbxl18, Cd300lf, C16ORF95, Tlx2, Pmepa1, Boc, Rhbdf2, Tmem239, KIAA0101, Stk40, Nmur2, Slc5a2, Usp21, C3ORF58, Utrn,
Nudt16, Dsg3, Ankrd60, Nufip1, Slc5a1, Pde1c, Cetn3, Slamf7, Trmt9b, Dkk4, Chek1, Dbh, Npc1l1, Ubash3a, Rhbdd1, Gpx5, Celsr1, Gpr75, Tmem231, Meig1, Mto1, Aqp2, Apoc2, Rhbdl3, Helt,
Ccl17, Nherf4, Emilin3, Pilrb1, Ubqln2, LOC101928991, Ss18, Scgn, Wnt2b, Col27a1, Kntc1, Glod5, Gadd45b, Itga2b, Mbd2, Vdr, Dnai2, C2ORF42, Fosl1, Rps6ka6, Wdr46, Satb2, Ano9, Crygs, Xirp1,
Zc3h12c, Brca2, Hipk3, Rtn4ip1, Tmem44, Ccdc18, Rras, Bmp3, E2f5, Hmbs, Col5a1, Hoxb6, Sfrp4, Tatdn3, Sorcs1, Fcho2, Hoxc13, S100a9, Dact2, Ca5b, Ttc24, Psmf1, Slc61a1, Foxs1, Abcg2
